TLE3 (TLE family member 3, transcriptional corepressor) (part 5 of 6)
Homo sapiens, GTRD 20.06

Method: at least one ChIP-seq meta-cluster of the factor in the promoter, -1000 to +100 bp from the transcription start site

Bound genes, continued:
KLHL18, SHISA2, TSPAN32, SLC6A8, AC080013.5, AC006947.1, TENT5C, SNX29P2, AC093857.1, ACTA2-AS1, CHN2, SDR16C5, SYNPO2, AMPD3, ENSG00000258748, RALA, ENSG00000271855, MATCAP2, STAT2, CYP4F22, HBS1L, SMIM14-DT, NR0B2, IFRD1, ARG2,
LINC02863, MIR6511A3, DNMT1, MYB, MIR759, AP006565.1, MIR615, AC022146.2, GOLGA2P5, AC069185.1, SGCE, CAP1, ZNF532, NINL, PVT1, MIF4GD-DT, VIT, STK40, CTNNBL1, GOLM1, LRRTM3, AC068385.1, RN7SL309P, PIH1D2, RN7SKP244,
ANPEP, DIS3L, TTC8, WWP1, NKD2, ENSG00000283451, RACGAP1, B3GNT8, RPL6P1, PHLDA2, RNF25, GSTA4, NOAZFP, ENSG00000228242, AC127521.1, LMBRD1, HNRNPF, ACTN4, AL512643.1, ENSG00000245552, PCOLCE-AS1, LINC02159, RNU6-32P, CAPNS1, AC073869.3,
PLEKHG4, PPM1N, PRIM2, COBLL1, LUC7L3, PLAC1, PSCA, CPXCR1, SULT1A2, DRAP1, ANXA5, SOS1, DOP1B, FAM20C, MIR4437, CLEC2A, AC062015.1, ATP8A1, SARDH, ENSG00000274265, ABCD3, ENSG00000275201, AC010333.3, ENTPD5, SLC9A2,
CDH26, KBTBD6-DT, PRCC, LINC00501, ELAC1, ACOT7, LINC02833, ABCC11, RUVBL2, MSRB2, AC134682.1, ELF1, C1orf220, TEX15, ERCC5, FGG, ENSG00000249673, UXS1, AP006621.1, RPL30, DCAF11, ARID5B, CSNK1D, MNT, TTC21A,
EXOG, KCNB2, RPL29, ITIH2, BCL2L12, FMNL1, ENSG00000226652, HEXD, ENSG00000260674, PHYH, AC005082.1, BRD10, ENSG00000263370, EPM2AIP1, ENSG00000242849, LOC105372753, LOC124900217, HIPK1-AS1, RPS20P33, ENSG00000253543, CEP44, ENSG00000241990, SULT1C4, GNG5, RN7SKP115,
MIR211, SPRY4, SGPP2, EZH1, HYAL4, YY1AP1, PKD1, SRD5A3, PIP5K1B, ENSG00000258692, RPL17P6, BCR, ROR1, HINT3, LINC01641, TBC1D8, LTB4R, INTS6-AS1, SEC22C, UTP6, NONO, AC090115.1, TBC1D19, TBX20, CERS5,
SCAF1, BSDC1, NFE2L2, GPRC5D-AS1, RBPMS, FBRS, SLC43A3, AC079384.1, BRF1, ENSG00000250309, TFPT, BLCAP, NCK1, PAWR, UBE2D3, ENSG00000260669, CSGALNACT2-DT, LINC03122, AC243571.2, HUS1, TBC1D9B, CLN5, SNORD38A, GATAD2B, GABPB1,
ENSG00000229447, ERLIN2, REP15, NEK10, AL354707.1, AC073655.1, NIPAL1, SLC9A7, MIMS1, KDM1B, ME1, ENSG00000223508, RFNG, AL451069.2, NHS, NEAT1, SLC4A7, FZD5, RAP1A, ASAH1, FXYD5, CD2BP2, ENSG00000241907, BNC1, LINC00484,
ENSG00000259155, GGACT, ENSG00000250159, THUMPD1, LINC01671, AP000721.2, COASY, NMNAT2, H4C16, PLEKHA5, ENSG00000225510, ENSG00000242797, SMG1P1, SNORA48, AC091563.1, FXYD3, ZNF687, ENSG00000250770, SOX9-AS1, ZNF891, SAR1B, TMEM123-DT, AC008507.2, TPGS1, SNRPD1,
KAT6B, COL18A1, C1orf226, ENSG00000199815, LIN28B-AS1, ALG9, GINS4, GRM7, AC048341.2, MBNL1-AS1, TRIM7, ADSL, AP2A2, TNFAIP2, USO1, PYGO1, AC007731.3, POLE, ENSG00000282381, ACADSB, GORASP1, SPIRE1, FBXO32, F12, LRRC43,
DNASE1L2, ENSG00000253266, CDKN1A, HOMER1, ALG5, FITM2, PKP1, ENSG00000249249, NOP14, AC010205.1, AC073263.1, GPLD1, OSBPL7, KHDC4, AL138899.1, GATM, NMT1, KRTAP12-2, RAB28, ENSG00000272195, ASNS, TIMP1, ENSG00000251325, FRMD8, ENSG00000279346,
GATA2, PDLIM1, GRIA2, SPATA20, ZFTRAF1, UNC13D, LOC101928893, LINC00486, FLT1, MTAP, RLN2, SLC17A5, CRIP2, ENSG00000240216, EMC1-AS1, ZNF540, SHPK, ENSG00000250629, OVOL1, ATP6V1G1P2, NHEJ1, C17orf58, TRIM24, ZNF165, TTC5,
DPYSL2, MSRA, VAT1, SIAH2, BNIPL, ENSG00000226133, NPPB, TIPIN, IRF1, KRTCAP2, CCN2, NCBP3, FAM135A, TLE3, SNX12, ENSG00000245694, ENSG00000216331, POC1A, TXNRD1, AL731563.2, ZNF91, BSCL2, MIF4GD, ENSG00000214145, LOC124905716,
ENSG00000268869, SNAI3-AS1, TIMCC, ENSG00000236643, SLC25A10, CASP8, TTR, PPP1R1B, ENSG00000145979, RARA, LINC01547, LINC01433, SKP2, PYURF, ZNF212, RCN1, ENSG00000228350, C2CD2L, AC073530.1, ENSG00000184523, ENSG00000258552, AC087749.2, ARHGAP28, AC022382.1, STOX2,
WDR44, BRCC3, NFAT5, CHP1, TAMALIN, MOB3B, RHPN2, ST3GAL6, RBM20, GRB2, AGAP3, ENSG00000228804, AC023310.4, PARP16, RN7SL546P, KDM5C, AC013762.1, MST1R, SLC23A1, RCBTB1, ENSG00000273004, NOMO1, DOCK10, LINC01098, BTBD19,
ARHGEF12, MIR1252, ENSG00000255471, NSRP1, IRF9, NOBOX, PLAAT1, ATP7B, AC072062.1, AMTN, ANKRD13B, ACLY, ASS1P3, THPO, ITPRID2, RNF227, QTMAN, GK, GNRH1, AP2B1, RMND5A, RPL17P29, AMMECR1, BCAS3, CHMP4B,
PHKA2, NOL12, NCBP2, NT5DC2, ENSG00000232728, MRM3, MIR3142HG, TMEM63A, PTPN21, ESM1, ENSG00000235151, TERF2, ARHGEF26, WDR11, AC231533.1, STARD4, UGT2B7, SKA2, AC112721.2, MMP27, LINC01016, RNU2-24P, S100A5, MIR212, TMEM164,
ENSG00000274775, SEC14L2, ENSG00000279430, JKAMP, GLUD1, HPSE, FOXP1, TEDC2, DAB1-AS1, GPIHBP1, MTR, CNN2, THOC7, VPS72, TNK2, ENSG00000258851, SLFN5, MAP2K1, GGT1, LARGE2, AC074131.1, MIA2-AS1, CDC25C, AC110769.2, LRBA,
ENSG00000235303, POLR2D, BAG3, UBE2C, FBXO7, CD36, AC010768.2, LINC01101, ANKRD11, MAML1, ENSG00000275646, TEAD3, CA11, ARL15, AC022537.1, KPNA2P1, VANGL2, AP005203.1, ENSG00000069712, ZBTB7C, ENSG00000236591, RNVU1-15, LINC02620, TRMT61B, PKP4-AS1,
DNAH6, BIRC5, PRDX1, RNU4-41P, KMT2A, PLAC9P1, ENSG00000163602, G2E3, TMX4, ASCL1, MRPL44, LINC02454, LRBA-AS1, FAF2, ENSG00000279447, ENSG00000233491, ENSG00000270775, ENSG00000267318, MT-TT, ENSG00000274666, GUSBP5, VMP1, OR51F2, LBP, PFKFB2,
FGGY, ENSG00000282907, NLRC5, ADPRM, MIR4252, MAML2, SGK3, RMND5B, RAPGEF6, CAPZB, CEBPB, METTL15, STAB1, TBCCD1, HS3ST3A1, ZFHX4-AS1, MYO16, KCNAB2, ENSG00000262619, AKAP8L, CREBZF, AL049869.2, ENSG00000283151, ENSG00000270798, ENSG00000272556,
NARF, RNF13, CCND2, RNU6-369P, PKP4, RNA5S12, ENSG00000262990, PI4K2B, KLHL4, C2orf15, CLTA, KLHL26, BUD13-DT, MYCBP2-AS1, ZNF710, MMP15, CNST, PRSS12, FSTL3, AC078828.1, ENSG00000229112, IKZF4, ZNF573, CNIH3-AS2, SCYL2,
ENSG00000229694, ENSG00000229332, UAP1L1, AADACP1, ENSG00000253702, SMIM10L1, BOD1, ATP6V0D1-DT, TNFRSF10A-DT, ENSG00000272346, SNAPC5, UBFD1, PPFIA1, SYNJ1, SLC4A10, SLC5A4-AS1, TRRAP, ENSG00000253852, FXN, FAM219B, DOCK1, BLOC1S6, GNA14, ENSG00000281873, TRIM8,
AC124067.4, PLEKHA6, PCDH18, ENSG00000267764, ARHGAP40, PIK3C3, PLEKHM3, LINC02093, NBEAL2, MIR4439, NTRK1, SDR9C7, KBTBD11-OT1, MNAT1, ENSG00000254892, RBM26-AS1, ANKRD62, AC007513.1, MIR200B, ACOXL, DDX50, ENSG00000236750, POLG-DT, PRRC2C, OTOR,
SAMMSON, MAP4K3-DT, AC096745.2, ZNF516, TMEM135, ARF6, LINC02303, MYO1C, HNRNPUL2-BSCL2, FBXO2, POLR2H, TRIB3, ENSG00000250522, LINC01531, LINC01366, MIR548O2, PSTPIP2, TNIP1, CNTNAP1, AXDND1, ENSG00000239556, CACUL1, SLC30A5, HSPE1-MOB4, TTC7A,
MIR7-3, ENSG00000238045, LINC00592, UBA3, LINC02803, MTERF2, USPL1, AC105935.1, KCTD9, TOMM40, AL732314.6, EMP3, RBSN, CEP89, WDR75, FUS, DRC8, NDUFAF3, TIRAP, DNAJB14, MSS51, MTM1, NR1D1, AP000777.1, SYAP1,
DUSP1, WBP4, RPL35, ZNF169, EFTUD2, LAMTOR1, ZNF689, CIMIP5, KAT14, AC114928.1, LINC02205, NEK4, LINC01970, PIK3C2A, ALG11, DOHH, MEST, PNPLA6, CANT1, ENSG00000266527, SSPN-AS1, ENSG00000125695, SCEL, SLN, AC044784.1,
RNF114, LINC01819, MYORG, TAF4B, TMEM161B, ENSG00000283515, ARHGAP45, TCF25, TMEM14B, LINC02444, SNRPA, FBXO25, ENSG00000232848, ETNK2, INTS12, TMEM250, ENSG00000273432, NAGLU, REXO4, FIG4, NFE2L1, WDR89, ALKBH2, GRAMD2A, PTBP3,
RBM27-POU4F3, ADCY6, CACNA2D4, CSNK2A2, ENSG00000263252, MRPL36, CD63, ENSG00000271335, TANC2, ISG20, FAM24B, SCN4B, DEFB132, RANBP1, CWC27, NFIL3, MCFD2, DDX11, EARS2, AFF4, RNA5SP85, BAZ2A, STXBP1, OR2I1, ENSG00000234811,
TEC, VGF, POLR1HASP, SLC37A2, SNX15, ENSG00000272967, RPAP2, DPP9, MMP16, BCL9L, KDELR1, DNAAF19, LINC00460, ADAM29, CYP4F8, ENSG00000260219, AC104521.1, NEUROG3, CCDC7, CDCA4, BRME1, COL7A1, HIVEP1, CHIC1, HEBP2,
ANAPC15P2, DVL2, TCEANC, C1RL, AC093620.1, EPB41L4A, CSDE1, TMX2, SNX30-DT, PSMD14, FOXP4, HGSNAT, SELE, CYP1A1, AC024267.6, APP-DT, H3-3A, FDXR, HELB, PRKAB2, TRAP1, OPTN, SLC39A3, MGC27382, AC015923.1,
MT-TS2, LINC03235, ENSG00000179082, SH2D6, ENSG00000246982, KRT18P46, ENSG00000259867, NCAPH2, ABCA10, ENSG00000271894, AC044839.2, OTUD7B, CDKN2B-AS1, ENAM, IQCH, ALOXE3, PLAUR, ENSG00000260430, FBXO27, COX16, EDEM1, AL356488.2, ENSG00000262302, ENSG00000252409, ENSG00000259722,
HES7, H1-4, DKFZP434A062, NEDD4L, ENSG00000146521, PROSER2-AS1, LDC1P, FBXO34, SLC66A1, AC009961.1, ENSG00000253698, ELP3, DCAF8-DT, CXXC4-AS1, ENSG00000225981, AC027682.4, HSPA9, ENSG00000269811, ENSG00000156273, PPP2R5C, FTCD, DLC1, MTND2P18, CAMP, AC087239.1,
NPFFR1, IGSF9, ENSG00000276528, C9orf163, THOC5, TRBV13, AC021549.1, ZNF56P, C1QL1, AP000347.2, PISD, WNT5B, STIM2, FRG1CP, UPRT, PARVG, NBR1, SPSB1, RPL38, FGD6, AP4E1, HDAC4, EVC, RNF128, CSF1,
TRIP4, DRG2, VPS54, LINC02983, MED12, TMEM41A, ENSG00000242073, ZNF385B, QTGAL, ATG12, CEP250, ENSG00000253695, AC084116.1, ENSG00000267032, CCNA1, ALDH3B2, NBAS, LOC100421347, ENSG00000218976, AC007953.1, AAR2, LINC02412, H6PD, AL512488.1, ENSG00000280155,
AC026726.1, TEN1-CDK3, RLIG1, ABHD18, ABLIM3, ENSG00000268364, AC068134.2, RNF224, RNU6-205P, ENSG00000233792, GGA2, SEMA4B, RAD54B, AC025283.2, NELFA, RAB26, RNU6-1008P, ZSCAN26, UGT2B26P, CDKL3, UQCRBP2, IKZF5, ENSG00000248222, ENSG00000235286, EOLA2-DT,
ZSCAN30, PPP1R13L, DENND10, GOT1, IL1RAP, AL136131.3, CA12, TSPYL5, MTND6P18, ENSG00000271680, ATP2B1, ENSG00000280331, ENSG00000259441, ZNF732, FEZ2, MOB3A, ENSG00000272677, GGA1, LINC02897, ENSG00000253390, MT-TI, ATP13A4, RAB5IF, DENND6B, AP003419.3,
PFKP, GABRB3, ATP2B2-IT1, FUBP3, TMEM144, RHOBTB3, CYB561D1, LOC101930276, LOC102606466, CCDC163, MIR2909, SH3BGRL, ENSG00000226803, AC211433.2, BOLA3, GRSF1, CEP43, SPI1, ADAP2, ENSG00000271980, C19orf38, PGAP1, LINC01392, PDK1, ERC2,
CYP21A2, KHK, KIAA0319L, ASPH, AC019185.2, OSR2, ENSG00000262879, RIDAP1, ENSG00000237438, ABCA15P, LOC284788, AGPAT3, ENSG00000228393, LOC101927018, EIF1P5, MGLL, COPS8-DT, SUPT5H, EBF2, ST7-OT4, TPH1, GLRA3, LOC105370792, AC068985.1, AC007823.1,
BCL11A, SPAM1, LOC102546299, ENSG00000235211, TIAM2, CKAP5, NDUFAF4, CXCL1, CYSTM1, CHD6, SLIT2, ERGIC1, CALHM3, PDGFRL, SLCO1B3, PLXNA2, ENSG00000223635, PRR15L, ZNF475, ADGRE2, FAM149B1, VPS13C, ATF7, C11orf96, LINC01359,
DGCR8, ENSG00000253552, TFDP2, AC068987.2, CD2AP, ENSG00000175779, NRN1, IRF2BPL, TRAV13-2, ENSG00000225639, APELA, PKIB, AC011990.1, HS3ST5, GRM8, ENSG00000228323, AASDHPPT, AGK, ICA1L, CD24, VLDLR, KANSL1, AC139530.1, LINC01569, RNF31,
SINHCAF, RRP1, RAB39A, DDX1, KLHL6-AS1, TAT, ENSG00000238018, SYF2, TMPRSS11D, AL162231.2, ZNF839, MIR3178, LAMTOR5-AS1, PBLD, ENSG00000204872, CYP2E1, RLF, LOC105372703, ATP5MGP3, UBR1, UBE2H, AC114776.1, ENSG00000248092, FDFT1, ENSG00000181355,
JRK, TM2D1, DNAI4, CAP1P1, ARMH1, ENSG00000235354, CCDC86P2, NCOA5, FAM50B, TOP2B, MIR4258, SEM1, RPS27AP18, PTK7, LINC00161, ENSG00000214031, ENSG00000278040, ENSG00000234695, ENSG00000148362, PCM1, AHRR, CNNM3, ENSG00000280530, TRAPPC12, IGHMBP2,
KIAA1143, ENSG00000227141, ZBED3, MILIP, TSN, PLOD3, EEF1A1P23, PRMT6, ATP11A, AC245884.8, HOTAIRM1, PGCKA1, AC078980.1, AC005332.4, AC011601.1, BICD1, ZC3H6, CLN8-AS1, ENSG00000227543, LOC100420323, AC119427.1, AC078850.2, TAX1BP1, DNAJA2, AC012313.9,
ECD, ENSG00000255188, ILF2, ENSG00000234104, MIER1, SLC25A16, AC008781.3, TRIM40, SPCS2, CRIPT, SLC6A6, RPL36AP52, AL133304.1, ENSG00000230882, RTN4, EBPL, ADGRA3, BCAP29, SNX29, RELL1, AC025370.1, GCNT3, ICMT-DT, TRAV6, AL034376.2,
ILDR1, WDR24, SRCIN1, S100P, HCFC1, SKAP2, ENSG00000224897, ACOT9, ENSG00000272081, NBPF26, MX2, ACBD5, COMMD7, ENSG00000253912, OCLN, GANC, MT-ND3, MYEOV, COMMD10, PGM5, LINC02356, ERCC1, PAQR9-AS1, PIGT, TLK1,
LPCAT3, GRIK1-AS3, BAZ1A, APBB2, FHL2, NADK, CR2, XTBD1, ENSG00000226386, KCNU1, TTC3, ATP1B1, PNCK, ENSG00000277072, MET, ZNF546, PIK3R3, CPT2, ENSG00000228236, KCNJ3, PTGR2, CCDC9, NUDCD2, NOC2LP1, ENSG00000249407,
ASL, CRPPA-AS1, AC090630.1, AC022509.4, ANKRD50, MIR9-3HG, MVB12B, TMEM54, RNU7-79P, RFC3, AMMECR1L, CMAHP, ZC3H4, ENSG00000257531, DIP2A, ENSG00000249601, VDR, BRD3, ENSG00000233730, BACC1, LINC01779, BNC2-AS1, EML1, FKBP1A, METTL14,
ENSG00000262708, MIR550B1, RNF139-DT, ENSG00000228141, C2CD5, AL683813.1, MECR, TOB2, ALB, EIF2B5, HDAC6, PDGFC, ENSG00000180071, AL355297.3, APEX1, ENTREP2, AP000432.1, SPPL2B, AC026785.3, CBX5, KRT18, LIPH, PTK2, NSL1, RN7SL382P,
ENSG00000139656, LOC124901020, ENSG00000205579, ENSG00000254732, MIR4510, TUBG2, ENSG00000258120, RNU6-55P, ENSG00000233405, AL592164.1, RGS17, ENSG00000259380, PCMT1, RGS5, CYP51A1, ANAPC15, IKZF3, ENSG00000256594, ONECUT2, CCDC34, RN7SL615P, ENSG00000259132, TMEM138, IL2RA, CLCN4,
LEF1, LRP6, AC012409.1, ZNF761, CDH3, CYP4F11, ENSG00000226965, RPL7L1P8, TASOR, ENSG00000236153, ST18-AS3, NBPF9, LINC01204, PTX3, CTHRC1, C20orf204, PACSIN3, RNU11-5P, UCKL1, BANP, BCDIN3D, AC091820.2, KLHL21, ENSG00000278999, SNORD46,
IGHVIII-13-1, ZKSCAN8, ENSG00000277718, SUGT1-DT, RPS6KA1, AGPAT4, RNU6-1167P, OXSM, TRAJ52, PPP2R5B, LINC01255, AL646090.1, SLF2, AL161938.1, KHDC1, HS1BP3, AL133410.1, LOC100533667, ACRV1, DNAJC27-AS1, DNAJC2, AC131211.1, ZNRF3, TVP23C-CDRT4, ENSG00000246250,
CTSD, LPGAT1-AS1, PDGFB, MELTF, ENSG00000224680, ID3, ENSG00000275461, ZNF577, RNU7-65P, PIK3IP1, CFAP210, FADS2, ENSG00000233396, ENSG00000233846, OLFM1, PTRHD1, FAM187A, IDE, ENSG00000224616, ATP6V1B2, SCRT1, MT-TF, LMAN2L, MTX2, ARFRP1,
PLXND1, LCMT1, COL28A1, MAGI1-AS1, ZNF407-AS1, ENSG00000221562, PTPDC1, RNU6-592P, RMI1, WLS, TAT-AS1, ENSG00000253468, MYBPC1, CYP46A1, NRG1, LTBP1, SAMM50, KIF4A, PIGO-AS1, XPNPEP1, STXBP2, ENSG00000272645, ENSG00000225173, CARD14, LRRC27,
ENSG00000258175, TUBA4A, EXTL1, RXRA, VPS36, NCK2, LRRFIP2, SH3TC1, AC098828.2, PRELP, LRRC37A3, RPL5P11, ANKS3, IMPG2, BTNL12P, TMEM44, PHF11, UBR5, ATMIN, ANXA4, ITM2C, ENSG00000235910, AL035045.1, RABGAP1L, LTAP1,
INSL4, TEX26-AS2, TMSB4X, TMEM97P1, AKAP17A, SNRNP48, DACT2, MYT1, HNRNPC, LOC105370777, PNMA1, TEX12, DDX52, ENSG00000270619, LINC02280, AL772337.2, ENSG00000253801, GATB, PRRT3-AS1, ENSG00000257912, BLTP3B-DT, HPF1, JAK2, AC026367.2, CCNYL1,
ZNF233, CITED2, IL6R-AS1, RNASET2, P2RY6, ENSG00000230091, RNU1-108P, AHI1, TM2D3, AC009041.1, ENSG00000270419, LOC101928093, EVI5L, RGCC, TMUB1, PITX1-AS1, AC004946.2, KIF18A, AC009511.2, SEMA6A, AOX2P, SIPA1L1, EFHD1, MRPL40, DCDC2,
ZRANB3, CLMP, ENSG00000259205, HACE1, ENSG00000233008, DENND11, PDIA3, MTUS1, AHI1-DT, CD5L, BBC3, DLGAP4, ZSCAN29, DGKA, THAP12, ENSG00000204121, FAM86EP, ENSG00000236617, AC104458.1, PTPRS, RNU6-742P, GALNT13, ENSG00000250256, ZZZ3, UBOX5,
PAWRP1, ENSG00000244480, GREP1, MIR548AM, TMEM125, TMEM67, MDH2, TRIM51CP, BCL9, DHX36, AC019254.1, MIR550A1, RNU6-744P, RNU6-197P, FOS, ACRBP, RPA3, AC004241.4, RUFY2, AL163953.1, PHKA1, AP002360.2, CERS6-AS1, ENSG00000261727, ZSCAN2,
SLC25A6, SHOX2, TBC1D5, CLDN6, ARHGAP4, LIMCH1, PSMG1, SMIM14, LOC124900212, UBR4, GALNT14, ENSG00000236816, ENSG00000267076, AL355303.1, ENSG00000231739, ARL2BP, GSTO2, ACSL4, MCRIP2, COMMD9, WFDC10B, AC092435.1, RPL21P27, TM2D2, AC010487.3,
ANAPC16, NAPA, SRC, PHLPP2, ZBTB1, ABCF2P1, LOC124903587, ENSG00000203441, FTLP10, STX6, WSB1, ENSG00000238153, SKIC2, SRPK1, NDST1, LINC01585, ELOVL1, PIAS3, SAP30BP-AS1, SSB, TAGLN2, CDK18, FXYD2, TENT4A, LRRC4C,
NOL6, GRINA, PM20D2, ADGRF3, GARIN5A, AUTS2, ARPC4-TTLL3, ENSG00000249743, USP12, RPS29, METTL23, RNU6-758P, ENSG00000258650, LOXHD1, LINC02345, ENSG00000279908, PICALM, ENSG00000241975, MYOT, AC118658.1, RCAN1, FLT3, RPL35AP17, TM4SF4, CCNP,
LMTK2, CASP6, CTXN3, RNVU1-27, ENSG00000280138, LINC02263, PMEPA1, GHRHR, ENSG00000270666, ITGA7, VTRNA1-2, ENSG00000214106, CHCHD5, TIMM10B, GTPBP3, EP400P1, OTX1, AC026401.1, LINC01581, ICAM4-AS1, CRAT37, GAS2L3, CYREN, MAPKAPK5-AS1, U4,
LMBR1L, HSPG2, EIF2AK3-DT, UBE2E3, HMGA1, AMN1, IRAK1, RMDN1, ANGPT1, C6orf141, ENSG00000234350, MS4A18, AL078599.2, ENSG00000258467, FLII, TMEM97, SUCLG2, SCAMP1, DMXL2, KLF13, REL, ENSG00000233098, DBF4, ARHGAP1, AC009464.1,
RHOT2, ST3GAL1, GNB1, RNA5SP204, MIR100HG, PSMC6, UBN2, MICU1, ENSG00000249755, PLEKHS1, LOC124907880, REXO5, ADCY7, SART1, LINC00667, DEPDC7, LINC01562, RPL21P26, DSTN, RNU6-564P, LINC00885, TREM1, DENND4A, AC025946.1, FRK,
VRTN, AC010273.3, MIR8059, FTO, AP005482.2, COXFA4, C19orf48P, TYW1, ANKRD13D, REST, GATA6-AS1, LPP-AS2, SDK1, AC134312.4, ALDH16A1, FRG1-DT, MYO5B, RHBDF2, SPIN2B, HMGN4, RN7SL607P, TDRKH-AS1, DAPK2, AC105935.2, COPZ1,
POLG, KITLG, LINC02577, AL138690.1, PAPSS1, IGHD3-16, 7SK, CUL4A, GREB1L, ENSG00000236936, AC093911.1, ENSG00000273269, LOC124905170, LOC100421775, CENPF, ZNF766, GLIDR, ENSG00000261606, AL160291.1, HOXA9, LARP1B, POLR2J2-UPK3BL1, PHF12, CSRP1-AS1, DRP2,
EVI2B, WDR59, FOXJ3, SOCS1, IGFBP4, RBM22, VPS26C, TBC1D24, IMMP2L, SLC7A11, AL136985.2, TMED3, MRPS23, HERPUD1, AC004223.2, SNU13, ENSG00000257327, MIR4644, FBXO15, ENSG00000244039, KCNK10, STK25, LINC01823, AL354984.2, SCO1,
ENSG00000237074, AF124730.1, ENSG00000262445, SPINK5, ZNF674-AS1, AC115989.1, FAAH, AC092067.1, DRC3, ENSG00000250519, ZNF862, ERBB3, FHL1P1, AURKA, GNB2, RFWD3, LOC105371083, AP4B1, ENSG00000255280, ALKBH1, LINC02408, FREY1, AMFR, SNHG31, SEC22A,
PAM16, SNAP23, MIR4435-2HG, LOC105371773, ABCC5-AS1, AC084398.2, TRIM60P3Y, ZDHHC18, FSIP1, STATH, RBM28, IRS1, TRAPPC3, AOAH, THAP7, SCARF1, CDYL2, HERC5, AGTR1, NCALD, ENSG00000219619, ENSG00000213025, FARSA, AKAP7, GBA1,
TAF9, IRF2BP2, ENSG00000283299, TRAPPC6B, LOC112268136, FBXO38, LOC124900883, DIAPH1, VWA8-AS1, COLCA1, ENSG00000260239, MARK1, POPDC1-AS1, TGFBR3L, KRT40, FRAS1, PGGT1B, CLDN7, ZNF488, KIAA0319, LMLN, ENSG00000270255, LRRFIP1, VAPA, TRIP11,
AKTIP, SERPINB2, ANXA1, ABCG2, ENSG00000228450, SEL1L2, MIR155HG, HDDC3, DPH1, TRA2B, ZNF799, CHRM1, MIGA1, MBP, MIR153-1, ENSG00000267653, ZNF892, ZFAS1, ENSG00000177337, AC105390.1, EPS8L1, PTPN22, SPRY1, MIR4669, LRRC46,
ENSG00000250620, INTS11, NSMCE1-DT, SLC4A8, RPS19BP1, ENSG00000228044, ZDHHC9, THBS3, COL6A2, IGF2R, RBX1, SMARCA4, PDZD2, PAIP1, MKKS, ENSG00000111850, RC3H1, SERTAD3-AS1, RNU6-7, SIDT2, FAM110B, ENSG00000228903, ERLN, ENSG00000264538, HNRNPR,
DCPS, ENSG00000230555, OSTM1, LOC107986448, ENSG00000213608, CRYAB, FMN1, RNA5SP146, SLC60A2, TAF1B, ASB5, PARP4, ENSG00000259251, NOS3, ENSG00000267174, TPM3P9, LOC107985101, ENSG00000279142, TRABD, CRACDL, DNASE2, LINC01762, ADAM15, ABCC1, LOC101929536,
MRPL12, CA1, GLI2, AC131235.3, PRPF18, FPR2, ENSG00000238246, IFT43, AC008083.3, LINC01431, UBAP2, ENSG00000249293, FAM219A, RPLP0P2, SNHG32, RIOX2, ENSG00000272888, GALNT18, FAM13C, SLA, EIF5B, AC011455.1, ATG4C, OTOP2, ZNF461,
SPIN1, DHX29, TMEM229A, RAB2B, ENSG00000255136, ENSG00000278400, SH3D19, CAMK2G, MOB3C, LINC01906, ABCC13, TET2, RSAD2, RPL17P36, AC068189.1, LINC00607, RAB12, ENSG00000274732, RNU6-316P, NOXO1, ENSG00000247199, CWC15, WWTR1, ZNF236, PLCD4,
SMAD7, CDC16, ENSG00000248821, GC, PAAF1, ADNP, PRKAR1A, NBN, MIR3613, JADE1, RPSAP31, RPLP2P4, SLC22A31, SORBS2, ENOPH1, SEL1L3, ELF5, STK16, CFAP298-TCP10L, AC087392.5, ARHGEF39, AGAP2, STRA6, FUCA2, SLC6A19,
ATP5MC2, VPS13D, AZU1, CHI3L2, AC079385.3, ENSG00000263620, PIGP, NUP37, ENSG00000261553, LRRTM2, RMDN3, PATZ1, ENSG00000264644, NUDT14, RPL21P116, ENSG00000256372, ENSG00000267120, ENSG00000179362, AC084211.1, RNU6-952P, AC016556.1, SH3GLB2, REXO1, PABPC4L, ZNG1E,
PLOD2, SDR39U1, ENSG00000251187, TCTN3, TCP11L2, FAM117B, ENSG00000237021, RCOR3, CCDC50, HYI-AS1, ZC3H7A, ENSG00000263082, ESR1, OSMR, EMX2, ENSG00000243501, ENSG00000217801, TACC2, WASL, HEXIM2-AS2, ZNF652-AS1, NOM1, AC051619.8, DYNC2H1, UBE2K,
TRPM7, MMP10, NFATC1, APC, ALKBH3, ZMAT3, GSTP1, ENSG00000238065, MBD3, GEMIN5, TANC1, COSMOC, SNHG5, ENSG00000283253, CDCA5, EPM2A, ENSG00000227036, LOC101926907, C5AR1, AC024132.2, KDELR3, TSPAN13, COPB1, LINC02410, KRI1,
PRR14L, ANXA6, FOXN4, TMEM210, HPN, STXBP6, LINC01607, CD68, RNU6-228P, RNA5SP175, FKBP3, MMP11, TRAJ38, SRBD1, AC129510.1, GNL1, URGCP, FMR1, ENSG00000166272, PRKCE, PLLP, TRAV30, CLDN16, UFSP1, FAM161B,
THSD7A, RBM39, DENND2B, ENSG00000141858, AL022313.2, ENSG00000242911, ENSG00000247317, ZNF140, ARPC4, MGME1, LRRC37A6P, MPRIP, CATSPER2P1, ERCC6L2, AP3M2, MRPS14, HMGN1, VIRMA-DT, SLCO4A1-AS1, ATP6V0E1, STXBP5-AS1, ENSG00000245904, KTN1, C6orf132, TMEM62,
RNASEH1-DT, KMT5B, ENSG00000260156, KIFC3, DMKN, SUCLG1, ENSG00000255864, ENSG00000283403, UACA, MADCAM1, ADPRH, TMEM238L, ENTPD8, IL15, ADGRG1, ASH2L, GABRE, IFNG, PODXL, MIR375, LOC124900307, SLC1A5, AP000936.1, IFT52, RIOX1,
VKORC1L1, PAQR4, ACTR3, MRPL45, PREPL, AC103724.3, MMP19, CDC42BPG, SLC33A1, LINC01116, ENSG00000265170, LINC00940, DYNLT4, ENSG00000273586, SLC6A12, ZNF570, RALBP1, DYNLT3, IGHV3-48, SLC12A5-AS1, GLIPR1L1, RAD54L, SLC38A6, BCAR3, HASPIN,
PRSS8, HMMR, ENSG00000273472, SLC25A33, LINC01619, ENSG00000257146, OR1N2, ENSG00000254552, CERS6, LINC01363, PDS5A, CERT1, LINC02432, AC011511.3, LOC105377543, EDN3, FOSB, RAD51, CHST8, RUNX1T1, HIF1A, AF111167.1, TIMMDC1, GAS7, MYO1B,
SPNS2, AMBRA1, ADORA2B, RASSF3-AS1, RGL2, TMPPE, RPS16, MAGI1, TMPRSS6, FAM193A, ITGB8-AS1, SNORD114-1, ENSG00000244301, AC009118.1, DLX5, HDAC2, LINC02950, ARHGAP17, TMTC2, PLK3, MAPKAPK3, FEM1B, RBM14, AK4, RNU6-307P,
ACAP2, ENSG00000237170, CHD8, SDAD1, LOC124905119, ENSG00000226756, CYP4Z2P, AL365295.1, NDRG1, SNRNP40, ENSG00000188365, CCDC6, SDC2, ENSG00000259319, CRYBA2, PEA15, GHDC, FAM169BP, LRRC75B, PRAG1, MFSD11, MRGPRG-AS1, CENPS, FBXO16, TMEM116,
IRF7, CUEDC2, TOX4, LOC124900453, PRPSAP2, AUNIP, DIPK2A, TP53I11, HMGN2, CDC23, ENSG00000279201, RPL27P3, PCAT19, HSD3B7, DDIT3, ENSG00000260899, MTHFR, LOC100130612, ANAPC13, ENSG00000256128, ENSG00000249262, VSTM2A, DGAT2-DT, KNG1, PITPNM1,
CACNB4, DSP, NOC2L, KRTAP3-3, HOXA7, LINC00561, AC108066.1, HEPACAM2, ZBTB22, TXK, ENSG00000258881, IFI44L, THOC3, STX18, GAPVD1, AC135279.4, TMEM150C, L3HYPDH, AFAP1-AS1, ENSG00000282996, RN7SL496P, TPGS2, TEAD1, RNA5SP347, FAU,
TRIM47, ENSG00000250299, ECT2, SYNE1, ENSG00000253669, BAALC, DNAJA2-DT, SIL1, SACK1G, ENSG00000228175, ARHGEF4, LOC388282, KLRK1, ATRNL1, ENSG00000277035, PNPLA4, ENSG00000279015, PRCP, PER3, TMPRSS13, KPNA1, UGDH, NDUFA10, ARL4C, ENSG00000249942,
ENSG00000236200, TMEM216, LINC01132, GRK3, AC044798.2, LINC02611, ENSG00000228318, EEF1A1P35, RN7SL665P, NSUN3, ZDHHC17, KREMEN2, TLE2, NOX3, ENSG00000280671, ENSG00000267135, ZNF664, ENSG00000258620, LOC101928008, MALAT1, CASKIN2, RNU2-63P, ADH7, SLC52A2, LINC01435,
RFX6, ZNF410, CCDC92, PYGL, RPP40, HECA, KRTAP5-AS1, DDIT4, SIPA1L3, LINC00184, FYRD1, KRTAP5-7, ZNF8-DT, HPRT1, AC002384.1, KRABD4, DTX4, PPIB, BCKDK, INTS6, SCAPER, CPA4, ENSG00000253244, MACROD2, KLF2,
CAPN8, TGILR, CMTM7, CHCHD10, ENSG00000243675, AL161668.1, ITGA8, CCM2, SLC20A1, ENSG00000267552, ZMYND10, USP22, RB1, CCDC171, RHOT1, ADAT3, MGAT1, KDM4B, PRSS3P1, ADAMTSL5, ENSG00000268133, Z94721.1, STK38L, CABCOCO1, ENSG00000280365,
MRFAP1L1, EPHB3, CLN6, TNS2, SLC16A6, NEDD9, MAD2L2, MIR4435-1, ENSG00000276805, TMEM212, AC113418.1, ADAMTS4, LAPTM4A, ACAT1, BAHCC1, BTBD2, AC011586.1, LOC105375623, CTDP1, ZNF271P, ERP27, NOL7, LINC00670, TRAJ3, PLEKHG7,
ACSL6, PANX2, GPX4, CAPN1-AS1, FKBP10, BSG, AXIN1, MARCHF5, EIF2AK4, AMN1-AS1, C19orf12, ENSG00000263682, MIR5087, ENSG00000228917, CD320, ENSG00000280161, LSS, LOH12CR2, BNC2, MAOA, ZNF83, ENSG00000231622, ENSG00000283408, CADM3, AC074011.1,
PDLIM4, OGDHL, ZP1, ESRG, ENSG00000266373, GJB3, LINC01686, COL19A1, STMN1, CLDND1-AS1, SH3GL2, PIKFYVE, DUSP28, CLIP1, ELFN1-AS1, LOC101927609, ENSG00000274006, C7orf25, MMP24OS, SLC12A5, ENSG00000271040, CHD1, RPL23AP79, AC026803.1, PACSIN1,
TUBA1C, NACA4P, MIR490, RBM11P1, ENSG00000225039, SIAH1, PHC1, VPS37C, EFNB3, B3GLCT, AC096588.1, MIOX, AL731537.2, TLE4, NEK5, ARSG, ATP2C2, HOXC13, ENSG00000283430, CTBP2, TGFBR2, ZNF292, ENSG00000260498, GLOD4, AKAP6,
MAP1LC3B, TMEM51-AS1, LOC124900540, ENSG00000280042, TVP23A, SUCLA2, KIF21A, STYK1, ZNF675, RUBCN, LOC105375638, AC002511.1, AC120349.1, HDAC1, ZXDA, LOC105369167, LOC105374041, TSNARE1, RNU6-1116P, ACVR1, ENSG00000158169, TREX1, ENSG00000233270, RAB35, ENSG00000251445
